metformin
Homo sapiens, DrugCentral

Targets (55):
- NDUFAB1 (NADH:ubiquinone oxidoreductase subunit AB1): inhibitor; mechanism of action; enzyme
- COXFA4 (cytochrome c oxidase associated subunit FA4): inhibitor; mechanism of action; enzyme
- NDUFC1 (NADH:ubiquinone oxidoreductase subunit C1): inhibitor; mechanism of action; enzyme
- NDUFB2 (NADH:ubiquinone oxidoreductase subunit B2): inhibitor; mechanism of action; enzyme
- NDUFA7 (NADH:ubiquinone oxidoreductase subunit A7): inhibitor; mechanism of action; enzyme
- NDUFB5 (NADH:ubiquinone oxidoreductase subunit B5): inhibitor; mechanism of action; enzyme
- COXFA4L2 (cytochrome c oxidase hypoxia associated subunit FA4L2): inhibitor; mechanism of action; enzyme
- NDUFV2 (NADH:ubiquinone oxidoreductase core subunit V2): inhibitor; mechanism of action; enzyme
- NDUFB11 (NADH:ubiquinone oxidoreductase subunit B11): inhibitor; mechanism of action; enzyme
- NDUFB10 (NADH:ubiquinone oxidoreductase subunit B10): inhibitor; mechanism of action; enzyme
- NDUFS4 (NADH:ubiquinone oxidoreductase subunit S4): inhibitor; mechanism of action; enzyme
- NDUFB3 (NADH:ubiquinone oxidoreductase subunit B3): inhibitor; mechanism of action; enzyme
- MT-ND1 (mitochondrially encoded NADH dehydrogenase 1): inhibitor; mechanism of action; enzyme
- PRKAB1 (protein kinase AMP-activated non-catalytic subunit beta 1): kinase
- NDUFB8 (NADH:ubiquinone oxidoreductase subunit B8): inhibitor; mechanism of action; enzyme
- NDUFS5 (NADH:ubiquinone oxidoreductase subunit S5): inhibitor; mechanism of action; enzyme
- NDUFA2 (NADH:ubiquinone oxidoreductase subunit A2): inhibitor; mechanism of action; enzyme
- NDUFAF1 (NADH:ubiquinone oxidoreductase complex assembly factor 1): inhibitor; mechanism of action; enzyme
- NDUFA8 (NADH:ubiquinone oxidoreductase subunit A8): inhibitor; mechanism of action; enzyme
- NDUFS1 (NADH:ubiquinone oxidoreductase core subunit S1): inhibitor; mechanism of action; enzyme
- SLC22A3 (solute carrier family 22 member 3): pKm 2.499; transporter
- NDUFA9 (NADH:ubiquinone oxidoreductase subunit A9): inhibitor; mechanism of action; enzyme
- NDUFAF3 (NADH:ubiquinone oxidoreductase complex assembly factor 3): inhibitor; mechanism of action; enzyme
- NDUFC2 (NADH:ubiquinone oxidoreductase subunit C2): inhibitor; mechanism of action; enzyme
- NDUFS6 (NADH:ubiquinone oxidoreductase subunit S6): inhibitor; mechanism of action; enzyme
- NDUFA6 (NADH:ubiquinone oxidoreductase subunit A6): inhibitor; mechanism of action; enzyme
- NDUFA12 (NADH:ubiquinone oxidoreductase subunit A12): inhibitor; mechanism of action; enzyme
- NDUFB7 (NADH:ubiquinone oxidoreductase subunit B7): inhibitor; mechanism of action; enzyme
- MT-ND2 (mitochondrially encoded NADH dehydrogenase 2): inhibitor; mechanism of action; enzyme
- NDUFA3 (NADH:ubiquinone oxidoreductase subunit A3): inhibitor; mechanism of action; enzyme
- MT-ND4 (mitochondrially encoded NADH dehydrogenase 4): inhibitor; mechanism of action; enzyme
- NDUFB1 (NADH:ubiquinone oxidoreductase subunit B1): inhibitor; mechanism of action; enzyme
- NDUFA13 (NADH:ubiquinone oxidoreductase subunit A13): inhibitor; mechanism of action; enzyme
- NDUFAF4 (NADH:ubiquinone oxidoreductase complex assembly factor 4): inhibitor; mechanism of action; enzyme
- NDUFV1 (NADH:ubiquinone oxidoreductase core subunit V1): inhibitor; mechanism of action; enzyme
- NDUFB6 (NADH:ubiquinone oxidoreductase subunit B6): inhibitor; mechanism of action; enzyme
- NDUFB4 (NADH:ubiquinone oxidoreductase subunit B4): inhibitor; mechanism of action; enzyme
- NDUFA10 (NADH:ubiquinone oxidoreductase subunit A10): inhibitor; mechanism of action; enzyme
- DPP4 (dipeptidyl peptidase 4): pIC50 4.54; enzyme
- NDUFS2 (NADH:ubiquinone oxidoreductase core subunit S2): inhibitor; mechanism of action; enzyme
- MT-ND5 (mitochondrially encoded NADH dehydrogenase 5): inhibitor; mechanism of action; enzyme
- NDUFS8 (NADH:ubiquinone oxidoreductase core subunit S8): inhibitor; mechanism of action; enzyme
- NDUFS3 (NADH:ubiquinone oxidoreductase core subunit S3): inhibitor; mechanism of action; enzyme
- MT-ND4L (mitochondrially encoded NADH 4L dehydrogenase): inhibitor; mechanism of action; enzyme
- NDUFB9 (NADH:ubiquinone oxidoreductase subunit B9): inhibitor; mechanism of action; enzyme
- MT-ND6 (mitochondrially encoded NADH dehydrogenase 6): inhibitor; mechanism of action; enzyme
- NDUFS7 (NADH:ubiquinone oxidoreductase core subunit S7): inhibitor; mechanism of action; enzyme
- SLC22A1 (solute carrier family 22 member 1): pIC50 2.697; transporter
- NDUFA11 (NADH:ubiquinone oxidoreductase subunit A11): inhibitor; mechanism of action; enzyme
- NDUFAF2 (NADH:ubiquinone oxidoreductase complex assembly factor 2): inhibitor; mechanism of action; enzyme
- SLC22A2 (solute carrier family 22 member 2): pIC50 3.401; transporter
- NDUFA5 (NADH:ubiquinone oxidoreductase subunit A5): inhibitor; mechanism of action; enzyme
- NDUFV3 (NADH:ubiquinone oxidoreductase subunit V3): inhibitor; mechanism of action; enzyme
- NDUFA1 (NADH:ubiquinone oxidoreductase subunit A1): inhibitor; mechanism of action; enzyme
- MT-ND3 (mitochondrially encoded NADH dehydrogenase 3): inhibitor; mechanism of action; enzyme
